Gene list: PMC5702611-41467 2017 1954 MOESM10 ESM.xlsx-let7 Vs Ctrl down-Gene Symbol
Species: Homo sapiens
Database: Enrichr library Rummagene signatures
Study: PMC5702611
Set type: gene sets mined from supplementary tables of open-access papers
Resource: https://rummagene.com/

Labelled down (1735):
PDE4D DBT ASIC1 EXOSC2 ARAP2 SFXN2 PTGR3 BLOC1S5 CDC14B RTCA FASTKD2 GREB1 PAICS GALNT13 USP3 TMEM53 TERT PNP SLC16A9 MALSU1 METAP2 NAMPT GATC NRM ETV4
TAF15 BIN3 RHOBTB3 F12 ADAMTS3 ECPAS AP1S2 MRPS18C MICOS10 CNPY3 ROBO2 MED24 ZNF710 DHRSX RPL13 PPAN ERO1A HNRNPR GART TNFAIP1 TMA16 RPP14 CDCA7 S100PBP MCM10
TTLL4 FANCE GFM2 LAMP2 SKP2 IPO4 UTP15 KIAA1549 BCL7A LMO3 EPO TECPR2 STXBP4 GLMN MASP1 MCM6 SIMC1 SF3A3 INO80C STMN1 BEST3 SRSF8 METTL2B CEP170 ACTB
HNRNPDL MDGA2 USP10 YOD1 SIKE1 DELE1 U2SURP ELOVL6 TAF5L CNOT11 NDUFAF4 S1PR2 EBAG9 MTBP NKTR GEMIN5 FAM204A LACTB STXBP6 WDR77 ABHD13 WDHD1 ELAVL1 PUS1 ADAMTS1
G6PD AURKA SLC25A18 METTL6 ZDHHC16 XPNPEP1 ATPAF1 NUP43 H2BC5 OSBPL11 DNAAF2 IQCB1 BRCA1 CNNM1 SH3BP1 UBE3D GLUD1 POLR3A LRP2 DERL2 TMEM39A RMP64 FAM117B ANAPC1 CUL2
KLHL42 CANX HBQ1 HMMR MMACHC CCNY EPB41L5 POLR1G CFAP97 OXA1L UQCR10 C1QBP NSMCE4A POU3F2 TMTC3 FST RP9 ATP6V1C1 IGSF1 GNG5 LRPPRC ANP32A GALE KLHL14 TRPM6
TCP11L1 STK32C WBP11 ONECUT2 TRIP13 CCNYL2 NAA15 COL26A1 ZNF689 ADARB1 TMTC4 DCHS1 MTHFD2L FAM216A POLR1E PPP2R2D WDR89 NMT2 PRPS1 UGT2B11 ZBED3 ANKRD16 DICER1 HS6ST2 SLC25A4
SNRPE INVS RPUSD2 SERP1 VPS26B ARHGEF39 ERLIN1 EXOSC5 GLUD2 XPO5 SUGT1 H2AC4 GTPBP4 PAWR B4GALT6 IPO7 CBX3 PBX3 SLC60A2 ARIH2 QRSL1 MYLK3 MCM2 KLHL5 NTN1
YY1 CIBAR1 CHUK AVEN FETUB PDE7A IPO11 SHROOM3 CHD4 LY6G5C NIN MMAB FRMD6 OLFM3 INTS2 FGB DBF4 ACVR1C PER2 SYMPK TMEM147 CNOT4 SLC19A3 MCM7 XPR1
ZNF551 PRTG CCDC17 ZNF296 SMARCE1 CHRAC1 MGAT4A HNMT CPOX SPAG17 HNRNPCL1 RIOK2 ARG1 ORM2 CDC25A KCMF1 PM20D2 ALG3 TRIM27 UHRF1 DCLRE1B TIMM17B MTF2 KCNC4 AKNA
ARL10 FXR1 RAD54L2 TMEM164 NCBP1 GPHN CNBD2 TOR2A AEN TRMT1L ENPP3 DDX21 TF MRPS12 GRK3 NARF ZBED4 METTL1 CTAGE6 DST SMYD5 SOCS7 GMPS RNF34 MAP2K6
FKBP4 TMEM131L ENTPD1 EPB41L4A FAM86B1 POLA1 IGDCC3 CCNA2 TIA1 MECOM API5 SARDH SPCS2 NUP214 CDC14C HAUS6 EEF1E1 ACACA CTAGE4 UTP14A GDPD1 JCAD THAP2 LPAR3 ELFN1
BTF3L4 PPM1K RABGGTB ISG20L2 A1BG DDIAS PRRT1 SRSF11 DUSP22 RNASEH2B SGO1 KRTAP19-3 PGF CCDC138 IPCEF1 CREM KICS2 SEMA4G DFFA FAM217B LPCAT3 HMGB1 DDX19A MYCN EFTUD2
TTC39C AGPAT5 SLC16A10 CDK12 CREBZF TIMELESS ZW10 MRPS18B SNAP23 SPCS3 EIF1AX GLT8D1 GARNL3 NAA38 DONSON OPA3 COMMD6 CEP44 TMED4 SLC29A1 MED6 GPR19 YTHDF3 PAPOLA CCDC88A
PPIA EP400 VAV3 RABEPK SBSPON AFF3 HEATR1 GALNT16 GMNN RPL22L1 BAZ1A SLC5A12 ANKRD10 EML5 EYA3 ACSL4 ZNF451 ARID1B MEAK7 PRDM1 RPLP2 TYRO3 ELL2 FXN FAM20A
RRP8 CNTNAP2 STIP1 ITPKA KNOP1 MBNL3 PRKDC ZMYM3 IRAG2 HPX ZNF286B SLC25A15 ACADM RBM3 MAGOHB MKNK2 KCNG3 UGT2B7 MDM2 CEP135 PIAS4 FRMD4A KIF1B TFAM TLNRD1
SLC7A6 H2AC8 FZD8 MTFP1 TMEM150A XPO4 ZKSCAN7 TRIM6 ANKRD28 TTLL12 NOP16 GPC3 LRRC28 SLC6A13 NANOS1 TARBP2 ANP32E ABCB10 MAD2L1 ALG10B RND2 ADAMTS9 RMI2 CYP51A1 MDM4
IDH1 CCDC150 PIGA SDHB HELLS CMTM7 TIPIN METTL8 FAM161A PORCN LSM3 RGMB MCM3AP PARS2 ZNF618 SDCCAG8 SACS GXYLT1 CGA PLAC8L1 TBKBP1 BCLAF1 NECTIN1 PLTP MORF4L2
QDPR CANT1 YTHDC1 TMC7 MDC1 CDT1 ZNF516 DIPK1B DNAJA1 MRPS25 MED22 SART3 GCM1 MERTK CYP2R1 NFYB AP3M1 MANEA KDM8 CWC27 TUBE1 PIGC TRAF4 IRGQ TMC5
DCLRE1A LRRC34 ACAT2 QKI CA12 CCDC50 CKAP4 PAK1 DDA1 ZC3H12B FANCA LMO4 PRORP PRMT3 URB2 MARS2 UPK1A RPL15 GOSR2 CUL3 ZNF280B PWP2 BRIP1 KPNB1 NSUN4
TCF12 FBXO5 DIS3 RSL1D1 ARID2 GPAT4 FAM222B RBP2 DOT1L ICAM4 KCNC1 KBTBD7 TRIM59 MIEF1 SLC31A1 AURKB GOLT1B TMEM177 TMPRSS6 APOA1 MAGT1 KLRG1 SH2D2A PIGM NOLC1
TRNAU1AP SUV39H1 PXMP4 EMC1 CSTB PPP4C BAG2 NFAT5 TRMT44 FOXP2 LOX KLF15 ZNRF3 ONECUT1 PDLIM7 PLAGL1 FKBP7 PGRMC1 ATP5MC3 FOXP1 PNO1 GFM1 EIF4A1 MAPK6 TOMM40
SLC17A9 AEBP2 EIF1AD PLPBP NEDD4L PELO SLC16A1 PPARGC1B TRIM67 STRBP RTKN2 KIAA0930 PUDP MACROH2A2 CDCA8 TMEM41A GEMIN7 EIF4E2 MRPS2 NHLRC3 SPECC1 LIN52 ATP5F1EP2 VAMP3 GATAD2A
ATP7B TMEM209 SLMAP BYSL HDDC3 SRRT AK4P3 RANBP2 G3BP1 GPATCH4 POLR2D ATP5F1E SMIM7 GSN LGSN MED8 GPX8 RBPMS POLR3G LSM6 CCNE1 FMNL3 TTI1 ELP2 FUBP3
PANX3 AGO1 MTO1 FBXO9 NAT10 STX3 SOAT1 AGPS TSPAN18 PDCD11 KBTBD8 TRIM14 RFFL SMUG1 PAPOLG KCTD5 ELP1 PSME3 MAP6D1 BOP1 E2F2 SKA3 SPRYD4 SLCO1A2 PIK3C3
RCHY1 SLC6A14 MCMBP DPM2 THEM4 XPNPEP3 DHX36 PAH ODAM ANO7 COL27A1 LRRC20 MTUS1 HSPA4 STARD10 USO1 BAZ2A KCP TMEM41B TUBB2B FBL AUNIP HMGA2 TMEM169 E2F1
RFX6 CIAPIN1 SLC2A1 SETD6 RAMAC SGPP2 RAB2A DHX37 NAALAD2 ISM1 TCAF1 RBM14-RBM4 NRP2 TRIM24 SLC13A5 EEF1A1P5 AGBL3 FAM3C LIN28B AGTPBP1 UBE2N CHST3 RRP36 SENP5 PHACTR4
TSFM VPS8 ASAP1 RBM12 SPEN ZDHHC3 KPNA3 PARP8 TEX15 MVD PLCXD1 MMP16 LIMD2 TXLNG ATP6V0A2 SYNE3 RANBP3 UNC93A SREK1IP1 TLK2 FNTB ASPNAT EIF2S2 ZNF136 MASTL
DESI2 LRRC23 EFNA5 PIK3AP1 SPG7 ZNF780A DDX18 ANP32CP TMEM74 BEND6 TUSC2 ZNF280D SSNA1 CAPN2 NAT14 HSPD1 LEFTY1 FIGN ANAPC13 PHF19 RPS23 PLPPR5 SLCO4C1 TRAPPC10 LMF1
TPH1 UBE2G2 SLC37A4 RNF148 MEX3D NID2 BRCA2 FSCN1 RBBP4 CPAP USP7 PCM1 CAPN15 RASSF9 ADGRL3 ABI3BP FANCM WDR73 LRRC61 NRK CTPS1 ZNF638 ARIH1 DDI2 EXOSC1
NUDCD1 LRIG3 CBX2 CSRNP2 HIRA SLC25A32 UBXN2A CTDSP2 TMEM243 ATG10 ABCC10 CPLX1 HASPIN ITGAL MRPL4 SSTR2 TDRKH BRCC3 PRKAA1 MDH2 GLCCI1 RHOG CORIN PDE12 RAD51
BCHE ANGPTL3 PRR3 TRIP10 BFAR PLEKHA8 UBE2D3 SCLY CYB5B AFDN KCNAB1 TPR PDCD2 DACH1 SLFNL1 LRRC75B UMPS USP36 CDC6 JMJD6 ATL2 AKIRIN1 RPL37 CSRNP3 SLC45A4
SLC2A12 TRMT10A SHISA5 TUBGCP3 TTC3 POFUT3 CYB5R3 AP3M2 RBM27 LEPROTL1 MAP7D3 MCM4 OGFOD1 POU2F1 ATP10D GMPR2 KCNJ8 DUSP9 PGAP6 CDKAL1 APOB RMI1 ZNF202 SNRPD1 NUP58
HNRNPD SP3 FAM3B CDKN1C HUWE1 GNG4 CARNMT1 PCYT1A NMT1 EIF3B RRM2 MIOS ANKRD13C MTFR1 ZNF670 DEPDC1B RCC1 TEX19 ESPL1 PCYOX1 ATP6V1G1 COX5A DSCC1 ACVR1B TICRR
COL1A2 CENPK ABL2 CCNJ ZNF473 AKR1D1 SLAIN2 ARV1 CPSF6 CPNE3 SLCO1B3 TXNDC9 E2F6 CHML AP1M2 GRIN3A DCTPP1 FBXO11 SWSAP1 MEX3A NASP KRABD5 VIRMA EIF4EBP1 CNBP
FCF1 ADCY9 HIF1AN MAL2 KDM1B ERGIC2 HSPA5 MTMR6 ADH5 CLGN CHCHD4 USP24 HNRNPCL2 RAD18 STON2 VRK1 GNL1 ZNF852 AASDHPPT MEGF10 OTUB1 S1PR3 SYNCRIP LRRC41 FHL3
SLC19A1 TFPI MLXIP ZFTA FUNDC2 NAA40 GALC UBE2M PCNX3 ARID1A DPH3 OLA1 PLXNA1 PRRC2C TMEM38B ZBTB24 FKTN CPN2 CHORDC1 MCM5 IDH3A CTAGE15 NFKBID SASS6 AKIRIN2
REL ZNF146 PDS5B ANXA6 PPP4R4 RSAD1 SERPINB9 CNKSR1 NEIL3 MRPL15 LYAR ZGRF1 TMEM182 PRIMA1 APBA1 SLC7A10 FZD3 AP3S2 TAFA4 ALDH7A1 CHURC1-FNTB UGT2B17 CISD3 MON1A TASOR2
PRKRA TMED6 GTF2A2 ALKBH1 DLAT PITPNC1 VCAN NEK3 SDAD1 INPP5A URB1 HEATR3 PA2G4 YBX3 RASGRP2 SMCHD1 HPRT1 RNF44 POLQ ECE2 SLC35F5 BCL2L14 MTERF3 SMG8 GSPT1
LRP3 ALG10 SMARCD1 LZTS1 ACTRT3 SKA1 GINS2 OSR2 KRABD3 EIF1 TEAD3 CCT5 ERCC6L LUC7L3 NPHP3 TMEM143 CENPH DCP1B HYCC1 LRR1 MMD RPS15A FANCB SRSF12 NT5DC1
ANAPC5 RBM38 ARL6IP6 FAF1 CIAO1 GABPB1 NDC1 DHX29 FOXN4 ARHGEF26 KIAA0232 UTP25 SNRPC CHEK1 NKAIN1 NRF1 MIER2 RPP30 SCARA3 MATR3 SPRYD7 DTL LDAH TMEM97 ATP6V1F
TEFM ZNF655 GAPVD1 PHF3 GLUL LETM1 CCSAP ARF1 SNRPA1 PELI1 DGUOK GRPEL2 NUP88 KTN1 SFMBT1 TRIM11 MTR EGLN2 RAB11FIP4 SEMA4C PCTP RAI1 RAB40C N4BP2 RAB14
LRFN1 FBXL12 ZCCHC7 FOXA3 NES ZNF526 PLEKHO1 SECISBP2 NAGS TNPO2 SPHK1 PLAA CCNB1 MBOAT7 ORC1 HDLBP TEAD4 SLC38A3 MCPH1 RAPGEF6 POLE2 NUFIP1 SEC31A TCOF1 MBLAC2
KCTD20 MED28 FH RASSF4 SPTBN1 AK4 PRKAA2 NFATC3 IKBKE EIF5B SLC29A2 SLC43A1 CIZ1 KLHL23 NT5C2 PDE8B CLCN5 METTL21A BCAT1 DAB1 ARMCX5 RBM14 TLE3 WWC1 ATG12
PXYLP1 CTAGE8 UGT2B28 PGK1 SCYL2 XKR8 CLASP2 MAP4K5 DDX54 SENP6 NIPSNAP1 MCM9 PLAGL2 RAP2C GTPBP3 RNF7 CCNYL3 MYO19 ALG8 ARL4D DTD2 CBX5 SLC17A1 FKBP1C TDRD6
UGT2B10 MRPL12 SEC23IP RBM17 SQLE CYP2C18 C8A FOXN2 HOMER1 OGG1 TCF4 TTLL11 DNAJC21 DDC FTCD PTK2 TRABD SMARCC1 FOXP4 HFM1 CATSPERZ OCA2 RNF26 SLC10A7 PALM3
SLCO1B7 TET1 GNL3L ZNF496 DPH5 SSBP2 PCBP2 CABLES2 USP38 IL1RN TADA1 SRF ZBTB16 IGFBP7 EIF1AY PGAM5 SRSF3 CMTM6 CBL RNF170 CCNYL1 FAM86B2 PDP2 FASN VSNL1
HSF2 TMEM201 PARD6B SLC25A13 AGO2 UBE2G1 SOX9 DLC1 SUPT16H CCNF THUMPD3 IGF1R SLC35D2 PLEKHH1 MSANTD4 OTULINL COL28A1 MOB3B EIF3M FAM120A MRAP GJA1 CCDC88C BCCIP RSKR
GINS4 HNRNPU TXNL1 SLC17A5 EARS2 PABPC4 BCAP29 SCAF4 NARS2 MAP4K4 DNAJA2 TDP1 CENPO COL14A1 SUV39H2 AOC3 CDC23 DCUN1D5 C1GALT1 SLC7A6OS RAB8B MED14 DIMT1 TPP2 GEMIN4
SINHCAF AKAP8 TGFBR3 UEVLD CENPN GDF11 ST7 RAB3IP VEZT ZNF880 ALDH1L2 PACSIN3 SRR NEFH CLTA B3GAT3 SERPINF2 FBXO42 ENY2 GDAP2 MPC1 ST6GAL1 DYNLT5 IGF2BP1 VAPA
LRCH3 PPP2R2A HNRNPC ITGA1 ZMYM1 DUSP7 EMC6 TFCP2 FANCD2 HGH1 DPYSL5 MBNL1 TFR2 ADCY7 MEST PHLDB2 FOXA1 RFC3 RABEP1 RTN4IP1 UGT2B4 HAPSTR1 RIF1 ANKRD46 BPTF
SLC1A3 AQR POGLUT1 EME1 JARID2 UTP14C TIRAP FKBP11 PTCD3 DCAF7 PROSER1 FGFR4 PMS1 NME4 TSPAN14 HAUS4 SLC61A1 POLR3K DGAT1 MAPKAP1 PPAT CLP1 SLCO1B1 OTUB2 H1-10
VPS13A LCOR DTX4 KPNA1 NIF3L1 MTAP NAV2 PLPPR1 SMG1 CLDN6 EXT1 PLK1 CTAGE9 SLC39A5 SENP2 SLC11A2 LAPTM4B HDAC2 WDR33 PRP4K WASL TBC1D1 PTAR1 PSMD11 COIL
CCDC86 FAM162A PTAFR QTRT2 IPO5 ARGLU1 ZFHX3 SOX5 MAP3K12 KIAA1958 LPCAT1 TRA2B NUCLEOLIN F13B CTAGE1 STK4 SCFD1 HLF KLHL29 PRIM1 TIFA UGT2B15 PNLDC1 UNC13C ZNF22
TMEM52 DHX33 THNSL1 GJC1 STMN3 VWCE MKLN1 GTF3C3 RBFOX2 HYAL2 IGF2BP3 MOCS1 UBAP2L THAP12 RGS19 NTS MOCOS FBXW2 H2BC13 RAMACL ZC3H3 ZCCHC10 NAF1 MTHFD2 ACVR2B
NAP1L1 RBM19 EIF4EBP2 MSH2 PRXL2A PDPR TRRAP ZCCHC9 PGAP2 SCGN RIPK2 MAP7D2 BRINP3 HMGA1 CERS4 PLEKHA8P1 CSNK2A3 ITPRIPL1 NCOA5 HNRNPLL FASTKD4 DHX57 ZNF346 GRPEL1 NCAPH
TUBD1 LYPLA1 DDX31 IFNLR1 VPS33A SLC29A4 SRSF10 ZIC1 RIOX2 SUPT7L CHD9 EHMT1 TENT5C THOC5 TMEM70 FGA MIDN RRS1 STC2 UBR4 RPAIN ZNF207 PBX2 ECHDC3 NGDN
SPRING1 NOL6 AMPD2 ME2 FOXO1 SLC26A3 SMC3 RRP1B SERPINA1 HNRNPCL4 CFAP73 POP1 KYAT1 FAM89A HEPACAM2 CNDP2 SIGMAR1 STK40 WDR4 LGALS2 RHBG MAVS MEX3C DCPH1 TGFBR1
UBE2NL SMARCA1 MFSD8 NR2F6 PLCD4 EIF4E APOC4 RHOC CNIH4 TLCD3A FADS2 TENT2 EEF2K NRARP PFKFB4 SNAPC3 ACP1 MIPEP FAM76B RIC1 PXK UQCR11 HSPH1 LTN1 RNF145
MSH6 SYNC RRP9 ZNF426 PRPF40A TTC9C TRPM7 MBD2 ELOVL2 SLC5A6 RUFY3 ZDHHC9 PARVB PRKAR2A MTHFD1L GTPBP10 PRPF31 B4GALT3 NOL4L KMT2A FNDC3A FRA10AC1 UQCRB DHX9 FDXACB1
ARL5A DOCK4 CAPRIN1 ARG2 SLC6A11 PLEKHB1 XPO6 NAA25 CENPU POMP TYSND1 SI DPYD MRPS26 IMPA2 ETNK2 AMMECR1 RWDD1 ARSB SCD MRS2 NUP98 FCGR2C NOP2 TTC21B
THADA GALK1 ZNF286A KDELR1 ZNF780B FLRT2 ALDH18A1 TMEM167A AHCTF1 LDLRAD3 VANGL2 GRTP1 E2F5 PCGF2 SLC20A1 TUB RPAP1 RPA1 GTF3C4 ABT1 ST6GALNAC6 ZDHHC4 SLC35B4 CA5A MRPL30
NLE1 MGME1 DKC1 MYBBP1A ANKLE1 CTPS2 PPID YEATS2 HBS1L HM13 BAG1 FCGR2A CHDH ITIH2 ZNF777 POLD1 VARS1 BTBD3 UTP20 MAP3K4 CDHR3 ZNF764 ZBTB10 IL6R RHNO1
VPS54 FKBP1A MIA2 PPP2R1B CHAC2 DNHD1 RPS6KB2 PRKAB2 SELENOT ASPM ORM1 DNA2 FAM89B RFESD HIC2 RPUSD3 VWA1 SPINDOC KDM6A EIF2AK4 ELK4 CHD7 COL24A1 CDC45 DDX52
PTGS1 SLC25A19 PKD2L1 NUTF2 FGFBP3 VAC14 ARHGAP22 ABHD18 EEF1A1 PFKM PAQR9 ATP5MJ BEND3 CSNK2A1 NME6 METTL2A IPO9 SOAT2 PPAN-P2RY11 NLN GAL HDAC3 ARID3A HMGCS1 FAM184B
DRC9 SLC68A1 RXYLT1 TMEM120A TTC17 TSR1 SNX5 TYW5 ATP2C1 YDJC ZC3HAV1L CSTF3 CORO2A MRPL35 PSME4 NR2C1 NIP7 CTSC POLR1B ZMYM2 DLX6 RANBP1 SMARCA4 DLK1 UBOX5
UGGT2 DPAGT1 KNG1 GTSE1 ENTREP3 IGDCC4 SMYD2 ATAD2 IMP4 RBBP6 EEF2KMT RPS2 SLC2A13 SOX6 GGA2 POLR1A ZDHHC19 ZBTB39 POMT2 CGNL1 HOXA1 MPDZ NRAS TLCD1 MPZL1
NXPH2 LIAS COA7 DPH3P1 CLSPN TPM3 TIMCC PPP2CA ITPKC RTTN CDC34 MRPL19 FCGR2B SC5D PTCH1 FLAD1 IGF2BP2 RFWD3 LIG3 MIMS1 TMED5 DUSP16 SLC6A4 LYPLA2 BIVM
MCC DDHD1 ARID3B PCBD2 RAP1A GNG5B TERF1 GALNT7 ZNRF1 TAF5 SAMD4B SMC1A SNW1 SEMA4D TMEM237 PNKD COX15 SEMA6B NADK2 E2F8 ST3GAL6 EIF4ENIF1 RASL10B HOXA2 MBTD1
AKT2 SH3PXD2B ABRAXAS1 CHI3L1 RBM6 COX10 RRP15 CTRL KIN SEC63
